arthrogryposis, renal dysfunction, and cholestasis 2
Xenopus laevis, Alliance of Genome Resources disease annotations

An arthrogryposis, renal dysfunction, and cholestasis that has material basis in homozygous or compound heterozygous mutation in VIPAS39 on 14q24.3.

Identifier: DOID:0111354
Synonyms: ARCS2
Parent terms: is a ARC syndrome
Evidence codes: IEA electronic annotation

Associated genes (1):
- vipas39.L (VPS33B interacting protein, apical-basolateral polarity regulator, spe-39 homolog L homeolog): implicated via orthology, IEA based on VIPAS39 (Hsa)
